Pathway: galactokinase deficiency pathway
Species: Rattus norvegicus
Database: Rat Genome Database Pathway Ontology annotations
Description: A galactosemia resulting from defects in the galactokinase enzyme GALK1.
Identifier: PW:0002094
Synonyms: GALK deficiency pathway
Parent terms: is a galactosemias pathway
Evidence codes: ISO sequence orthology

Genes annotated directly: ISO from SMPDB (8):
- Pgm1 (phosphoglucomutase 1)
- Ugdh (UDP-glucose 6-dehydrogenase)
- Ugp2 (UDP-glucose pyrophosphorylase 2)
- Galk1 (galactokinase 1)
- Galt (galactose-1-phosphate uridylyltransferase)
- Gck (glucokinase)
- Uxs1 (UDP-glucuronate decarboxylase 1)
- Gale (UDP-galactose-4-epimerase)
